WDR53 (Homo sapiens): relations recorded in curated interaction databases

WDR53 interacts with ACACB (BioGRID) [PMID 37689310]; AIP (BioGRID) [PMID 37689310]; AKT1 (BioGRID) [PMID 34941261]; BBS1 (BioGRID) [PMID 26186194, 33961781]; BLVRA (IntAct/BioGRID) [PMID 28514442, 33961781]; CSRP2 (BioGRID) [PMID 37689310]; DDB2 (BioGRID) [PMID 33961781]; DSP (BioGRID) [PMID 37689310]; EEF1A2 (IntAct/BioGRID) [PMID 26186194, 28514442, 33961781]; FLNA (BioGRID) [PMID 37689310]; FN3KRP (BioGRID) [PMID 37689310]; GLRX (BioGRID) [PMID 37689310]; MCPH1 (BioGRID) [PMID 29150431]; MOCOS (BioGRID) [PMID 33961781]; NACAD (IntAct/BioGRID) [PMID 28514442]; PCCB (BioGRID) [PMID 37689310]; PFDN5 (BioGRID) [PMID 37689310]; PFDN6 (BioGRID) [PMID 37689310]; RACK1 (BioGRID) [PMID 37689310]; RPL36AL (BioGRID) [PMID 33961781]; RPS28 (BioGRID) [PMID 37689310]; RSAD1 (IntAct/BioGRID) [PMID 26186194, 28514442, 33961781]; TCP1 (BioGRID) [PMID 37689310]; TXN (BioGRID) [PMID 37689310]; TXNDC12 (BioGRID) [PMID 37689310].
WDR53 interacts with UQCRC1 (BioGRID) [PMID 37689310]; WDR5 (BioGRID) [PMID 17041588]; ZC3HAV1L (BioGRID) [PMID 37689310].